microRNA set: negative regulation of cytokine-mediated signaling pathway (GO:0001960)
Species: Mus musculus
Database: miEAA, GO Annotations mature

microRNAs (2):
- mmu-miR-125a-5p
- mmu-miR-487b-3p
